Organism: Homo sapiens
Source: GenCC gene-disease validity submissions

Genes (1):
- RAB18 (RAB18, member RAS oncogene family): strong (autosomal recessive, Labcorp Genetics (formerly Invitae)) PMID:21473985 PMID:23420520; definitive (autosomal recessive, G2P) PMID:21473985 PMID:26063829; strong (autosomal recessive, PanelApp Australia) PMID:11237903 PMID:23420520

Disease: Warburg micro syndrome 3
Identifier: MONDO:0013638
